Organism: Homo sapiens
Source: Human Protein Atlas

Genes (21):
BANK1, ITGAM, IRF5, C4B, STAT4, C4A, TLR5, CTLA4, XRCC5, LTK, SSB, CR2, TREX1, FCGR2B, DNASE1L3, DNASE1, TLR7, TNFSF4, RASGRP1, XRCC6, PTPN22

Gene class: Systemic lupus erythematosus
